Escherichia phage K1F: curated Gene Ontology annotations
Source: UniProt-GOA
Evidence codes: EXP inferred from experiment; IDA direct assay; IPI physical interaction

symbiont entry into host (biological process, GO:0044409)
- Q04830 (Tail spike protein): involved in, IDA PMID:3546309

virion attachment to host cell (biological process, GO:0019062)
- Q04830: involved in, IDA PMID:20096705

endo-alpha-(2,8)-sialidase activity (molecular function, GO:0016996)
- Q04830: enables, IDA PMID:3546309; enables, EXP PMID:19189967; enables, EXP PMID:12556457

identical protein binding (molecular function, GO:0042802)
- Q04830: enables, IPI with UniProtKB:Q04830 PMID:20118935

virus tail, fiber (cellular component, GO:0098024)
- Q04830: located in, IDA PMID:20096705
